Organism: Sus scrofa
Source: Gene Ontology annotations (part 2 of 2)
Aspect: cellular component
Further genes annotated only to more specific terms: 3251
Evidence codes: EXP inferred from experiment; IBA biological aspect of ancestor; IDA direct assay; IEA electronic annotation; ISS sequence or structural similarity; NAS non-traceable author statement; TAS traceable author statement

Genes annotated directly: located in, IEA, continued:
CRLS1, LOC100153711, A0A8W4FJS6, LOC100524268, SLC39A14, TFRC, PTGER1, HRH1, PTCHD1, TMEM87A, DCBLD1, FAM8A1, OR2B11, LINGO4, SLC45A2, A0A8W4F8C9, LOC110258244, LOC110258278, LOC100739368, CNGA4, A0A287ALA6, I3LH81, ATP11B, NEDD4, OR2T1,
LOC100738217, SLAMF6, IFITM10, DRD5, SLCO1C1, CCKAR, CLDN10, LOC110258558, LOC100624006, TM6SF2, CD300LB, TSPAN17, ABHD13, SUCNR1, SYNGR2, A0A287AYT5, STX10, PCDH11X, SLC35C1, CLIC1, LOC100523356, A0A287B3B9, CDH20, NCDN, PGLYRP2,
CLCC1, ABCC10, ASIC4, HLA-DRA, RMDN2, LOC110259191, A0A8W4FN61, TNFRSF11A, KCND3, A0A287BRR3, LOC100524066, CATSPER2, TMEM120A, SPRY1, SUSD2, LOC110259621, SCN10A, CACNG7, CYP2D6, LOC100623839, A0A287AQI7, LAYN, A0A5G2QU17, SCNN1B, MMD,
LOC110256289, NIPSNAP1, LOC110259626, STAB1, LOC110259192, FGFR2, ABCG8, OR11H6, PLLP, LOC110259598, MMP24, MYMK, LPAR5, CHRNB3, LOC100156618, A0A8W4F6U6, A0A287BI91, TMEM182, LOC100154979, NRXN3, LOC110258935, A4GNT, GPR37, RAB27B, CLSTN3,
FUT8, PTGFR, PANX1, KCNQ4, PLCD3, TRPM4, MGST3, FGFR4, SNX2, TMPRSS3, LOC100737941, CYSLTR1, TMEM63C, F1RHP0, A0A287AK40, LOC100520315, CHRNA3, LOC106508080, LHFPL5, PIP5KL1, SLC25A16, UNC5B, LOC100154169, A0A5G2QA55, CDH5,
SLC22A3, A0A8W4FCC5, LOC100514452, ADRA1B, A0A287BCB6, CLTA, TTYH2, ADIPOR2, A0A5G2QZ51, OPRK1, LOC102158214, CD79A, LOC110258605, CATSPER3, SLC9A9, RHEBL1, ACKR4, TENM4, A0A8W4FKQ7, A0A287AUD7, CCDC88B, LOC102166003, OR10A4, B3GALT6, F1SP63,
LOC100511440, LOC100156225, LOC100521562, ASAP1, LOC100521066, ADGRF3, RYR3, LOC110257987, PTCRA, KCNK2, I3LC12, I3LV60, LOC100519473, PDPN, A0A5G2R9P1, OR10Z1, LOC110258748, A0A4X1T5V1, SHISA7, OR4D6, CNGA1, PEX19, TVP23A, A0A287BK27, EDEM1,
F1SKR2, A0A8W4FA78, COBLL1, ABCC5, ABCG4, GPAT4, NTRK1, SMIM19, AVPR2, BNIP3, PLA2G4E, LOC110258555, SLA-DMA, TPRA1, A0A8W4F7P8, EGFR, SYNDIG1, ATRNL1, MAST1, LOC110259749, LOC100523228, SLC2A2, DAG1, PNPLA6, OR5AU1,
SLC49A3, CHST11, LOC110259644, LOC110259472, PRRT4, A0A287A6K6, A0A8W4FJJ6, TLR1, F1SA33, F1S4A3, SLC37A1, LOC100524609, MGAT3, LOC106509256, LY49, SLC39A11, ZDHHC7, LOC100523717, ITGA11, GNG2, PIEZO1, TRPM6, A0A286ZLI7, STX6, SMPD2,
LOC110259601, EPHA8, STK11, A0A8W4FCI8, A0A286ZMI8, SELENBP1, LOC100153494, AQP6, RPS6KC1, F1S7G1, A0A8W4FJS0, MGST2, GPR82, PRNP, SLC10A2, GPA33, F1SA32, PSAPL1, PDGFC, LOXL4, PTK6, LOC100523839, MYO1C, PIGC, OR8B4,
CERS6, A0A8W4FHR2, A0A287APU5, LOC110258173, GPR6, F1S9N1, CD151, VPS53, PDE6C, LOC100523835, SLC38A3, MXRA8, RHBG, LOC110256446, KCNH8, PNKD, GNRHR, LOC100622718, S1PR4, F1RM58, SEMA4D, CRIM1, A0A8W4FIX3, LOC100523805, SLC12A7,
PTPRM, CDC42EP5, RRAS, MPZ, OGFR, CDHR2, SLC7A11, NIPA2, LOC110259632, LOC100156664, ARHGEF12, LOC100523948, TRABD2B, A0A8W4FPG6, LOC100524365, ADRA1A, PAQR9, HS6ST3, FRAS1, LOC110259073, A0A287A2B0, EMC7, CMTM4, IL6ST, SMIM20,
A0A8D1YIM5, PCDH17, SLC4A8, LOC100152920, LOC110258903, PECAM1, FZD2, KCNH4, TSPO2, HRK, LOC100513817, A0A8D0PTM3, PI4K2B, ATP11C, TSPAN18, KCNN1, TMEM164, SLC5A4, SLC39A4, ZAN, MGAT4D, TM7SF2, AP1G1, SEMA4B, DGKE,
PAQR8, MUL1, A0A8D1III2, OXA1L, TMEM14C, LOC100513291, LHFPL3, CATSPER4, LOC100624207, P2RX4, CDH12, LOC100513844, A0A5G2QF80, RGS9BP, NPY5R, GDPD3, A0A8W4FM41, TMEM38B, GLRB, SLC75A1, LOC110259762, ABI1, LOC100624632, UST, HS2ST1,
A0A5G2RF06, SLAMF1, SPCS1, SLC46A1, LOC110258866, GPR157, A0A286ZTH2, LOC110260595, SRD5A1, LOC100626318, LOC100522147, GABRA5, GPR3, A0A287B934, CMKLR2, SRPRA, LOC100153261, LOC100517394, A0A8W4FJP1, LOC100519759, SLC25A1, ATP10B, LOC110258886, LOC110259757, SLC68A1,
GREB1, ERAS, LOC100155561, EFNA3, A0A5G2QWZ0, CNP, SLC39A5, MPV17, F1RLX5, SSR3, LOC100622121, A0A8W4FD21, A0A287A9P6, SLC4A7, FAM187B, REEP6, GPR62, LOC100522543, F1RIL3, GDPD1, NAPB, SFT2D3, ACKR1, LOC100621657, CNTNAP4,
F1S7E9, A0A5G2RCR7, A0A8W4FEC6, SLC25A17, LOC100525684, A0A8W4F9K3, OR9I1, PLEKHA2, SLC41A2, LOC102162678, LOC110260316, NKAIN1, A0A287BC42, KREMEN2, A0A287B8U1, RTN3, A0A8W4FMJ4, LOC110258112, PCDH1, FUT9, LOC100515345, OR51G1, SLAMF8, CD37, CNIH1,
DRD2, SLC6A8, LOC102163216, MPV17L, CHRNA7, SLC11A2, GNAS, SLC7A8, B3GNT6, CNNM2, SLC30A7, CAV2, STOML3, SLC35D1, GABRR3, NUCB2, F1S7F8, FAM171A2, TACR2, GGA2, TRPC7, SLC22A16, LRP1B, CNIH4, LOC100737069,
SLC4A11, LOC110259618, A0A8W4F8W6, SLC35G1, VIPR2, A0A5G2R4Y4, A0A5G2QRC5, LOC100737106, ADAM8, A0A287AUP5, B3GAT3, OR8S1, KLRG2, MMP16, SLC25A15, SLC30A2, COG2, DNM2, LOC110255845, PDE3A, HCAR2, JKAMP, OR8B8, LOC110258953, A0A287AGJ8,
LOC100621272, A0A8W4FGG5, A0A8W4F8B1, LOC110261034, EDAR, SLC14A1, KCND2, STX2, A0A5G2QR64, GP2, A0A8W4FF48, GABBR2, HSD17B8, SLC6A14, SHISA4, CLTB, A0A8W4FLP8, A0A5G2QRP7, LOC100513868, A0A287BKH3, F1S9B4, F1RNA1, NRP1, OR9A1P, NPHS2,
LOC102165457, LIM2, LOC110258726, LOC100519633, ATP6V0A2, GRIK3, A0A8D0QSD6, PRKD3, LOC100156421, CDH24, TSPAN14, A0A8D0PRY3, SHH, RAP2A, SLCO5A1, CNGB1, SLC25A33, LOC100520481, EBI3, GP5, SMPD4, LOC100517850, ELMO2, LOC100156775, LOC110255211,
FNDC4, GPR155, CKLF, LOC100514515, LOC100515529, TGFBR2, LOC100155405, LOC106507488, LOC100157267, SYPL1, ICMT, ABCA1, A0A8W4FJ75, MCAM, ARHGAP8, LOC100511490, A0A287BK01, ADGRG7, TRAM2, SUSD4, TMEM39A, LOC100521356, A0A287AWD0, A0A8W4FP53, OR9Q2,
CD163, FKBP11, LOC100517422, NPNT, SNX1, LOC110259331, CCR2, OR8D1, OR4D11, LRRC8A, LOC100738816, LOC100153732, CD74, EFNB3, OCA2, PTPRG, TRPC4, LOC100621701, SLC7A14, RXFP2, LOC110259116, AGPAT2, LOC100524604, A0A287B5J1, PTGDR2,
SLC35A3, GPR88, CLDN11, SORT1, RHBDL2, BDKRB2, CDH7, ADGRG6, TMPRSS13, LOC100620469, LOC100626505, BMPR1B, PTPN3, LOC100737977, AZIN2, TIMMDC1, THSD7B, A0A287BE55, GAPT, LOC100513601, SCRIB, MDGA1, LOC100737025, PIGH, CORIN,
PTGER3, GPR75, PPP1R3F, A0A5G2QQ25, LOC100511675, LOC100517427, OSMR, RPN2, LRP3, GRIA1, LIMK1, TSPAN16, PDE3B, A0A5G2QGU3, K7GLN3, LOC100518535, CPNE1, ARHGEF1, I3LDU6, LOC110258285, SLC25A34, A0A8W4F908, PTGIR, LOC100739672, TVP23C,
OR51T1, A0A8W4FPL1, DSC3, LOC110257108, A0A5G2QDL6, CLN3, A0A8W4FMI8, LOC100621039, SLITRK1, GAS1, GXYLT2, RTP5, YIPF5, SLC6A2, FAM162A, SYNE3, LOC100626877, TYK2, A0A5G2Q995, A0A287ASI6, LOC110258753, FMO2, CLDN25, LOC110259050, LOC100519587,
ABCG5, MIMS1, LOC100627384, IL13RA2, COX6C, ADGRF1, A0A5G2REI5, A0A5G2QLM1, LOC110258976, OR2T27, LOC100626407, STX7, VSIG1, NECAP2, P2RY6, PTH2R, ADAM28, NPR3, LOC110258291, LOC100157704, LOC100514097, ADAM18, TMC8, CACNA1I, GABRA3,
A0A5G2R2G2, STXBP6, SFT2D1, OR10AH1, FCMR, A0A5G2R0B8, A0A8W4F8P9, LOC102157846, UBA6, TSPAN19, ATP6V0E1, LOC106504186, LOC110259026, UCP3, MPP7, LOC100625134, LOC110258997, PHB2, ERBB4, A0A287BPS9, A0A8W4FGB4, TMED5, LOC110259751, HEPHL1, A0A5G2RAL2,
CD302, CLDN5, LOC100518957, MCTP2, LOC100157581, SLC12A6, NMUR2, MGAM2, TMEM63B, SLC35E1, LOC100525554, LOC110258747, KRT1, LOC110259039, A0A8W4FA40, SLC24A3, LOC110258241, SLC26A1, SLC22A6, ABHD3, LOC110258723, F1SAC9, MARVELD3, LOC110259193, SLC25A53,
CDC50B, RHBDL1, OR52K2, ENTPD3, TLR5, PHTF2, LOC110259736, LOC100520951, A0A287B3L2, LOC110258322, DNAJC5B, LOC100518500, ABHD14A, UCP2, A0A8D0ZJY1, UNC13D, IL20RA, OR11H4, CELSR2, YIPF2, SLC25A39, LOC100523117, SDHD, IL6R, OR14K1,
A0A287BEG3, IL17RD, LOC110258988, LOC100152520, F1SKR1, LOC110259716, PTPRB, CX3CR1, FGFRL1, NPDC1, PRRT3, SUN1, GABRB3, GPBAR1, GLG1, STYK1, A0A8W4FME1, B3GALT5, LOC100152710, LOC106507486, SLC47A1, A0A4X1VC33, SLC39A2, AKAP12, SPPL2B,
SVOP, A0A287A433, LOC100520607, DRD4, VAMP8, TMEM38A, SLC25A40, UNC13A, I3LDA6, GHRHR, SLC13A3, ATP1A3, LOC100124654, A0A287ANZ0, KCNK3, CHRNA5, MTOR, F1SUY7, CACNA2D3, GLCE, LOC102161418, CAPN1, CD163L1, GPR12, LOC110258500,
CLRN2, A0A5G2QGW9, IL11RA, SRI, A0A286ZXG0, TMEM176B, A0A8W4FJU3, CHL1, LOC110258451, LOC100153406, LOC100152495, RAP2C, GNG5, LOC100623107, SUSD1, CACNA1G, TMCO5A, ACKR2, ATP13A4, LOC100513710, EFNB2, FUT7, TSPAN11, A0A287AGP7, LOC100152708,
A0A287B1T9, SCIMP, PTK7, PLEKHA3, A0A287AXC2, LOC100156904, GLIPR1, AP2A1, DDR1, REEP5, CSMD1, SYNPR, ADCY8, TMEM123, OR2G3, LOC110259694, ABCA13, SPCS2, LOC110258057, K7GPC3, SPRED2, LOC110256319, LOC100519092, TMEM225B, LOC100518417,
XYLT1, PIK3CG, MTCL1, BBS4, PKN1, A0A8W4FME6, HERPUD1, A0A8W4F852, EXTL3, CTNNB1, LOC100524975, YIPF4, LOC100623616, LOC106509349, PDZK1, SLC25A30, PTH1R, F1SSK0, KCNJ3, RGS6, SLC10A3, EHD2, A0A287ACN3, A0A5G2RCC1, ABCB1,
DCSTAMP, LOC100522664, LOC110256301, DLL3, TMEM88, ADGRG2, DIRAS1, A0A286ZJM3, LOC110258425, CLDN4, PTGER2, P2RY10, GPR84, DSG2, FKTN, CYB561D2, CDHR5, OR10A7, TMBIM6, ATP9B, IFNGR2, A0A5G2QG53, LOC110258644, ARFGEF2, PALS2,
LOC100513969, ANO5, A0A287BR92, GNGT1, CALHM1, A0A5G2QC04, DGAT1, A0A8W4F730, LOC100739286, NALF2, FAM187A, LOC100624174, XKR4, LOC100517331, STOML1, SLC12A5, ZDHHC19, A0A286ZYL6, FUT2B, GLMP, F2RL1, GRIK1, TMEM63A, OR2C1, A0A8W4FB68,
PCDHB7, LMAN2L, HPCAL1, CDH4, A0A5G2QFL3, HRH3, F1RLX1, LOC100513603, BOC, SLC10A1, LOC100516420, RNF144A, EI24, DPP10, LOC100627234, ANTXRL, PLA2G15, LOC110259008, A0A5G2QEB6, A0A5G2RJA9, ASIC1, LOC110256353, A0A287AKS0, LOC100620542, LOC100738097,
GHITM, TRPA1, LOC100626564, SYNGAP1, OR56B1, LOC100624683, GNA13, CD300H, FXYD1, ADORA2A, LOC100520313, ADGRV1, LOC100521433, DAD1, LOC110256444, TLR4, PKN2, VPS45, RIC8A, LOC110258891, LOC100511343, CDH9, LOC110258262, RNF215, LOC100154323,
MDGA2, ARHGEF11, KCNE2, SLC37A4, LOC100513390, PSTPIP2, LOC100152566, RET, FER1L4, LOC100152311, LOC106505821, RTP2, GRIN2C, A0A8D0QWI4, SSTR2, CXCR3, CCDC188, CMTM7, LAPTM5, A0A287A1X9, CHRNB1, NEO1, BLNK, CACNA2D1, ENTREP2,
MAMDC2, GPR158, TNMD, CD34, SPTA1, KCNJ1, KCNB1, A0A4X1VIM5, LOC110261361, A0A8D0NP23, A0A286ZL89, GABRR2, GLIPR1L1, LOC110259009, SFXN4, LOC100626063, ATP1A2, A0A8W4FHD7, LRRN3, GPR27, JPH1, OTOF, PLXNC1, IL1RAPL2, OCSTAMP,
A0A8W4F7J4, A0A8W4F664, SCN9A, GDPD2, A0A5G2RA86, SLC7A1, A0A8W4FBT9, MYOF, PTGER4, LOC100521949, A0A286ZR97, TMC4, AQP5, GGT7, AVPR1A, A0A286ZZS9, XK, A0A8W4FN45, LOC102157546, A0A287B6K9, BIN1, A0A8W4FE16, KCNK5, LOC100522351, LTC4S,
LOC100516933, UQCR10, GPR142, ANKFY1, SFXN3, SGMS2, SCN4A, KCNK13, CYB561D1, LOC396787, A0A5G2QHX1, LOC100622582, MAP3K13, SLC25A4, LOC110259175, B3GLCT, ZACN, SLC35E4, OR51G2, ATP2A1, GDE1, PIGU, SLC25A19, TRPC6, LOC102166816,
OR2C3, TRAM1, TOR4A, LOC100738720, LOC100515469, FAM234A, ATG5, CXCR4, SELENOI, LOC110258482, RPRM, ATP6V0D2, LOC110258575, CLDN16, TMED9, OR6A2, TNFSF13, GNG11, LOC100516575, LOC100514671, MMP15, ELOVL1, HACD2, EMP1, LPAR2,
SLC66A2, A0A287AX08, SLC9A5, TBC1D9B, GRM6, STX18, PDGFRA, SLC31A1, A0A287BNC3, PODXL2, LOC110259752, ABCA4, A0A287AIY2, LOC100154782, A0A286ZQG1, KIT, CNNM3, CLDN2, A0A287A6Z3, PLA2G4D, TAAR9, KCNAB3, ITM2B, ABCA7, PLEK2,
LOC100521182, APLNR, A0A5G2R6Y6, TMEM198, A0A8W4FDI0, ROR2, EVA1B, SLC16A7, A0A8W4FIE7, NMT1, CCDC60, LOC100519758, ARMH4, A0A287AE08, PCDHA3, YIPF1, ZFAND2B, LOC110258642, LOC100518077, SLC26A2, FER1L6, PRPH2, LOC110258223, PCDHGB1, DNAJA1,
GPR174, LOC100517905, GLT6D1, LOC100525650, NIPAL3, TNFSF14, LOC100521247, GGTA1, KDELR1, CLDN18, COQ2, LRFN5, CD5L, ATP5PO, KCNH5, LOC110258741, LOC100518060, KDSR, A0A287A3G3, P15980, GABRA4, SLC12A4, CACNG2, GPRC5A, F1RPI2,
F1SQ96, RTP4, LOC100152003, TACR1, A0A287A2Y2, RGS7, LOC100153240, F1STT1, LOC106508817, TFCP2L1, TMC3, P2RX3, OR52B2, SPA17, SCARB2, SPRY2, OR9Q1, LOC110259754, LOC100155959, LRFN4, DOCK5, NOX3, ACE, CNKSR3, LTB,
SLC6A5, SIGLEC14, NOTCH1, PTPRF, LOC100518380, LOC100155512, LOC100517451, TECR, LOC100521743, LOC102166240, LDLRAD3, LOC100520237, A0A287A9E1, LOC100623462, A0A287AQ62, VIPR1, EVI2A, RAB26, ADRA2A, SLC38A5, SLC43A3, HTR1D, LOC100518203, A0A287ASN7, LYPD3,
A0A8W4F9G5, ABCC2, AZU1, LOC100525476, BMPR2, SLC5A5, P2RY12, NSG1, A0A8W4FMP0, ATP8B2, SLC13A1, LOC100512943, SLC35A1, BDKRB1, FAM162B, AFG3L2, A0A8W4FND0, SOAT1, LOC100623999, A0A287AC31, TMEM179B, ATP2C2, A0A287AXL4, IMMP2L, A0A8W4FFV6,
MANSC1, YIPF6, SYT17, LOC100522184, A0A5G2QRZ0, F1S7F5, BORCS5, ELMO1, A0A287BLL3, CLDN6, LOC100625852, LOC100153340, IL1RAP, SCN3A, LOC100156335, A0A8W4FN47, LOC110258100, LOC110255267, FREM2, RYR1, A0A5G2RCB3, DSC1, CD48, LDLRAD1, LOC110259515,
NT5E, SLC35B2, ATP6V1A, OR4K2, SYBU, TMEM278, LOC110259447, LOC110259550, ITPR1, BEST4, LOC100520124, OR51Q1, LOC100620839, LOC100514092, MIA3, CHST13, DISP3, MGAT2, CRHR1, SLC60A2, LOC100623139, DMBT1, LOC110258978, CCR8, IL21R,
LRRN1, LOC110259718, TJAP1, CERS4, A0A5G2QS38, MOG, STX12, GRK2, LOC100519707, A0A8W4F8Q8, LOC100622779, AGTR2, A0A8W4FMV0, LOC100624524, SCARA5, CMTM5, SLA-DQB1, GPR50, ATP13A1, SMIM12, LOC100620552, SLC24A2, SLA-6, CDH13, PHLDA3,
STK16, KCNJ15, LOC100520442, LOC100525572, CDH8, MAP3K12, AIP, LOC100523780, PRSS12, LOC110258252, APPL2, F1RXJ8, GRIN2B, A0A287A0E5, LOC110259747, VTI1A, ITGAL, A0A5G2QZ01, CTXN1, ATP1B2, TSPAN32, CNTFR, CD300LG, GOLM2, A0A8W4F8R4,
LOC110259715, WDFY3, SYTL3, CHST12, TMEM231, LOC100523913, AIG1, A0A286ZPC5, SMIM5, LOC100157159, MMP14, CDIPT, F1RTF9, DYSF, A0A8W4FPN8, RAP2B, TENM3, VAMP1, TMEM200B, TMCO4, NOTCH2, LOC102167475, LOC110260842, A0A5G2QDW5, ITGA6,
SERP2, ATP2B4, LOC100154185, INSRR, VPS52, LOC110259082, MAS1, CD8B, PLPP2, LPCAT2, A0A8W4FLU3, LAPTM4B, LOC100516957, LOC100622639, DCC, SCN2A, TCIRG1, LOC110258115, DNAJA2, ADAM12, MAMDC4, CIB3, F1RJ97, TMEM80, SEMA4F,
TSPAN31, A0A8W4FGL9, ORMDL2, LOC110259072, SLC35F2, CLDND2, LOC100627665, LOC106507330, FRMD3, LOC100523238, JAK1, A0A8W4FBM3, PGAP6, KCNK15, SLC35F5, SLC1A1, ABCB7, RRAS2, LOC100523792, RDH8, A0A287AT53, A0A5G2QW27, OR3A1, GRIN3A, B3GALT2,
A0A287AWH9, OR13C8, A0A8W4F6G1, A0A287AZC3, NDUFA13, LOC100514232, CLCN1, SLC23A2, STT3A, LOC100518850, RRH, A0A287BNZ6, TMED6, LOC100521998, ZDHHC15, LOC106504191, LOC110260847, TAPT1, SQLE, I3LFG9, A0A4X1TIL9, TMEM237, LOC100524030, SLC9C1, LOC403333,
LOC100736710, RFT1, LOC100624131, Q15B89, GPR135, B3GNT5, LOC100621954, GPR156, LOC110258535, SEC61A2, F1SDB9, A0A8W4FEE9, ADAM7, CLCNK, LOC110258295, A0A8W4F6X6, LOC100156854, SLC25A27, TMC5, EDA, DDOST, TMEM183A, ABCD4, LOC110258895, TMEM116,
SLN, TMEM170B, LOC100524789, KCNJ4, OLF42-2, LOC110259553, RAPGEF2, LRTM1, LOC100525350, CNIH3, SDC1, SNAP25, LOC100526152, LOC100520543, PDGFB, SNX4, AQP9, PSEN1, CDHR4, A0A8W4FCP1, FAM163B, GPR160, LOC100738683, LOC100521779, A0A287B562,
CLDN20, TMEM254, LOC100738896, LOC100156974, GRM5, LOC110259512, LOC106507312, SDC3, SCTR, IL9R, GPRC6A, LOC110259623, CAV3, HTR6, LOC110259610, LOC100620101, GRAMD1B, LOC110259035, PNPLA7, KCNH3, TMTC4, CD320, OR6X1, FRS2, CACNA1E,
KCNJ14, TMC7, P2RX1, TLCD2, R1C1, GPR31, SLC28A1, A0A5G2QJW0, LOC100524499, LOC100512836, ATF2, TREM2, LOC100624226, LOC100625711, LOC100153468, OR10J5, SYT2, TSPAN33, IL2RA, LOC100524015, PGF, IL12RB2, GABRA2, KLRG1, A0A286ZV69,
LOC110259704, A0A287BND8, AQP3, P2RX7, IL2RB, AP2M1, CTXND2, SLCO4A1, LRRC4B, ATP6AP2, PRND, PTPRK, STRN, A0A287BNL4, A0A5G2R1G2, VAMP3, CHN2, SPACA4, LOC110258557, NCK1, SLC25A32, HRH4, BCAP31, CUTA, CNTNAP3,
CALHM6, LOC110261364, BET1, SLC13A2, A0A8W4FIG0, XKR8, KITLG, LOC100157815, A0A8W4FBL7, OR5B3, A0A8W4F7I7, SLC35F4, GABRP, PCDH9, MEP1A, SLC22A2, A0A8W4FP12, ELFN1, LOC110258387, LOC100518442, SYTL4, CYSTM1, NR3C1, FFAR1, SLC26A11,
SNPH, SFXN5, DRD3, SORCS1, LOC110258301, SVEP1, GGT5, LOC100521607, A0A8W4FIJ5, ADRB3, MPDU1, F1RMQ9, LOC110259079, AVEN, LOC100738075, CD207, OR4D5, A0A8W4FKA2, ACVR1C, TRPM8, EDNRB, OR11H7, TMEM235, A0A8W4FM50, ABCC6,
A0A8W4FIE0, LOC106507313, LOC100516735, A0A287BH94, GPR153, LRP12, JAML, STUM, ANO1, SPTBN4, OR8D4, MAN1C1, MMD2, ANK3, SPPL2C, STK24, A0A287AWY1, SLC7A4, OR10D3, A0A8W4FQB9, FZD10, SSC4D, A0A8D0YTI3, LOC100524094, LOC110258127,
F1SG22, LOC100525318, LOC100737876, A0A8W4FB32, ACVR2B, EMC10, F1SFA0, KCNH7, KCNS3, RPH3A, BCAP29, A0A286ZPW2, LAMP2, CFI, LOC100513421, SDHC, SLMAP, RTN2, LOC100620339, A0A8W4FNL0, A0A287BIT0, LOC100522603, SLC7A10, A0A287AU39, LOC100626190,
ZDHHC2, LOC110256082, TEDDM1, STT3B, LOC100522923, SLC35B3, DHODH, C1GALT1C1, RIMS3, NCF2, SLC35G2, GPER1, LOC102161654, TMEM50B, ATP6V1H, I3L7D7, EPHB4, JAK3, CLDN22, FAT2, CD244, SV2C, SCNN1G, RAB40C, KCNN2,
SLC22A8, LOC100517524, AKAP5, LOC110258718, CRK, PMP22, ITGA5, DCHS2, RHBDL3, ADCY1, GRIN2D, PCDHGA6, ADRA2C, GPR25, NCAM2, TMEM114, A0A8W4FB31, SLC23A3, SLCO2A1, GPR26, MAL2, CNKSR2, OR10G3, CHRNG, SYT10,
IFITM5, ABCA12, ATP8B4, IER3IP1, ADGRL4, AP2S1, ADAM32, ACER3, MIP, TGM1, COG3, HS6ST2, CCDC88A, A0A8W4F8W3, LOC100736637, F1S7M7, PTPRT, LOC110258622, OR2D2, CATSPER1, KCNQ1, A0A5G2R4T5, NKAIN2, LOC106510297, CYSLTR2,
TENM1, LOC110259573, LOC100525376, FASLG, LOC110259200, LOC102164346, A0A287BEU0, GOSR2, CCKBR, LOC100622682, GRIK2, SLC25A44, GLI2, FGFR3, ENO2, A0A8W4F742, MUC4, ADRA1D, A0A287AVA2, LOC110259627, MATK, SLC34A3, RNFT2, PCNX1, LOC100523306,
A0A286ZQ30, MTNR1A, GRIK4, PRRT1, CYP26C1, OR8D2, UBIAD1, CLCN4, NMUR1, PLCH1, SERINC1, LOC396790, LOC100155559, LOC100514973, LOC100522787, SHISA3, RAPGEF4, XKR6, HERPUD2, LOC110259118, ZDHHC6, NETO1, LOC100520823, A0A287ATT4, LRFN1,
LOC100156511, LGR6, SFXN1, FLOT2, LOC100516417, A0A8W4FJT7, RNASEK, OTOP2, ARV1, PLA2G4F, ERMAP, MRGPRF, PDE4A, LOC102164683, SLAMF7, LOC110260592, CYP19A1, EPRS1, CHRM1, OR6C2, LOC100512650, IFNAR2, NAALAD2, TMPRSS11E, SYTL5,
RNF112, LOC110259580, CRHR2, MFSD12, DDHD2, LOC102167784, SLC9B2, EPHB1, LOC100512766, SPRY4, SLC4A3, THBD, TMEM216, PTPRO, LOC100623897, BACE1, OR10A3R, LOC110258056, LOC110258894, TEX261, CCR4, GPR17, CADM4, SLC25A25, OR2G2,
ATP5F1D, A0A8W4FE11, A0A4X1TXT8, LOC110258232, A0A4X1TX98, CYRIA, TMCC2, A0A286ZQK3, LOC110259676, LOC110258905, LOC110256976, ABCC11, LOC110258216, KLRF1, LOC100513800, SLC2A5, F1RHN9, LOC110259636, CACNG5, GPR4, SLC1A3, PXT1, SYT5, A0A286ZUU1, ITGA2B,
ATP4A, LOC100517216, SEC61A1, GPR162, GPAA1, CHRNA4, LOC100519314, LOC100739816, PLP2, EXTL1, LOC100738522, NCAM1, PINK1, TPCN2, AGK, LOC110259195, SLC30A4, MARCHF6, CALHM2, GPX8, ADCY6, TMPRSS11F, LEPROTL1, SLC25A13, LOC110259554,
KCNMA1, TM4SF1, SGCG, GPRC5C, SLC33A1, SPTAN1, OR7G2, A0A8W4FES2, PLSCR1, LOC110259614, DENND5B, EPHB2, ACVR1, LOC100737049, A0A287B7I1, RHAG, NPBWR1, A0A8W4F8B5, CACNA1H, A0A8W4FKX7, GRM2, FAM171A1, GGA1, LOC100524972, A0A5G2QGH1,
TECPR1, A4GALT, A0A8W4FBW5, LOC110259613, LRRC8D, C3AR1, CELSR1, ABCA6, LOC110258724, KCNAB2, ADAM17, ROBO1, ADCY5, LOC106509346, EPGN, A0A287AH17, LOC106507272, FUT2, SRC, LOC110259717, ELFN2, TMED11, GREB1L, KCNT2, RNF150,
EPHX3, MPV17L2, LOC110259022, ITGA3, VANGL2, GRAMD1C, A0A8W4FRF6, LOC100512810, SCAMP5, PTPRV, CDH22, B3GNT7, TMPRSS11D, MST1R, ITGA9, SLC26A3, LOC100155823, UNC5C, PPP1R3A, ASIC3, ABCA3, IL2RG, LOC100621431, BCL2L11, TMEM181,
CLSTN1, GPR180, A0A8D0MHF4, SPG7, TSPAN2, COL17A1, CCDC167, STX1B, NAT14, SHISAL2B, A0A287A7K6, F1RIL0, ABCA9, ADA, GPR55, LOC110258240, RHEB, LOC100518653, CLEC1B, KCNK9, LOC100511247, SLC22A7, SLC25A26, DPM1, SERINC2,
NDUFS1, LRFN2, PLXDC1, SCNN1A, SLC2A4, TPO, ABCC3, EFNA2, C2CD2L, CACNA1A, DPY19L1, RIMS2, CXCR6, LOC110259608, RGR, PVR, OR6P1, SHANK1, DPEP1, TMEM14A, OTOP3, LOC110259556, SLC17A9, ARHGAP27, LOC110258989,
LOC100523660, SLC16A1, LOC110258722, OR9A2, CYBRD1, NKG7, LOC100156304, VRK2, ECE1, LOC100154042, LOC100516426, A0A8W4FK54, A0A287AMR7, SUN3, CNNM1, A0A8W4FHM4, SLC6A7, GLT8D2, LOC102166430, A0A287BDN9, COX2, A0A287A5M4, SGCB, ATP2B2, LOC100623928,
DEGS1, ARFGEF1, A0A5G2R3U8, CD5, PICALM, DCXR, TMEM98, SERPINA5, SLC4A1, RAP1A, PHB1, ACVR2A, LOC110259163, LOC100519244, LOC100522735, SLC12A9, LOC100516336, LOC100524773, A0A8W4FF58, CDH19, LOC100155689, CYBB, A0A287A6S4, NPR2, SLC5A3,
GCA, LOC100156074, TM2D1, BIRC6, LOC100525165, P2RY2, LOC100523079, GPNMB, SLC11A1, SLC35A4, LRP2, LOC100519839, SLC3A1, TMEM35B, AQP2, A0A8D0RBM7, LOC110256972, SLC9A3, ADGRL2, LOC100156296, ATP2C1, TMEM54, UTS2R, LOC100513011, A0A8W4FAP1,
A0A287ASD2, FAM234B, PICK1, TM6SF1, LOC110260674, A0A5G2QJ39, CHMP4B, EFNA4, LOC100512207, RAP1GAP, KDELR3, GCNT1, LOC110257179, CACNA1B, PPP2R2B, ARMH3, ITFG1, SLC36A1, RXFP1, TMEM205, A0A8W4F9S3, A0A287BBI4, LOC110259000, FDFT1, LOC100738443,
LOC110258221, RIMS1, TMEM179, SLC7A7, SLC6A11, TAP2, CD4, A0A5G2QQ87, LOC100623905, A0A287A7I6, LOC100514947, SIDT1, A0A8W4FK53, PCDH20, SLC1A5, ADAM29, LOC100157785, F1RNR1, A0A5G2R9T6, LOC110258515, A0A8W4FMS2, F1RHR2, CD24, A0A286ZVJ7, LOXL3,
LOC110260594, TMEM255B, EFNA5, STX3, LOC100523946, GPR179, I3LU19, LOC110260575, GNAI1, LOC100522850, RNF19A, AKAP10, ABCA8, TMEM120B, IL10RB, ADORA2B, CELSR3, A0A286ZTY7, LOC106509673, SLC28A2, LOC110258934, SLC6A20, NRN1L, LOC110259634, LOC100156512,
SORCS3, BICD1, IBTK, GP9, PAQR6, A0A287A3E5, TMEM178A, ELOVL7, HSPD1, TMEM50A, SYNGR4, A0A287B7L1, LOC100155519, IL7R, RER1, A0A8W4F6G0, SLC22A23, SLC4A2, TNF, SLC22A5, PDGFD, SMIM7, PIK3R4, MS4A12, LOC102167894,
LOC100524156, DEGS2, BMPR1A, SLC19A3, LOC100151922, LOC100621852, VSTM5, ADGRB1, PRKD1, LOC100523732, ADGRG5, LOC100521068, CLDN7, ST14, LOC110258623, MCHR1, CD248, LGR4, KRAS, ARHGAP17, HS6ST1, KCNH2, PAQR7, SLC20A2, SLC25A36,
LOC110262259, GNG7, A0A286ZXL1, PLEKHO1, LOC100523789, EDNRA, A0A8W4FJ29, ADGRG1, TMEM202, PCNX3, GPR132, TMEM229A, MFSD11, SERP1, LOC110259555, SLC25A21

Genes annotated directly: is active in, IBA | located in, IEA (219):
A0A286ZZ35, A0A287AS79, A0A287ASC4, A0A287B522, A0A287BDS5, A0A287BRX3, A0A4X1TLE5, A0A5G2QIP1, A0A5G2QX37, A0A5G2RA33, A0A8W4F7S5, A0A8W4FE58, A0A8W4FFE5, A0A8W4FFL2, A0A8W4FKD8, AADACL3, ABCB8, ABCB9, ABCC12, ABHD6, AMIGO3, ARHGDIG, ASTN1, ATP2A2, ATP2A3,
ATP6V0C, ATP6V1F, BBS9, C16orf89, CANT1, CCPG1, CD101, CHIC1, CLIC4, CLPTM1, CLPTM1L, DGCR2, DHCR24, DISP2, DNAJC22, DNAJC5, DPAGT1, DUOXA1, DUOXA2, F1SCI4, F1SSN1, FAABTP, FRRS1, GIGYF2, GOLIM4,
GOPC, GPR107, GPR108, GSDME, IGSF3, IGSF8, INPP5B, KCNA1, KCNA10, KCNA3, KCNA4, KCNA6, KCNA7, KCNB2, KCNF1, KCNG1, KCNG2, KCNG3, KCNG4, KCNQ3, KCNS1, KCNS2, KCNU1, KCNV1, KCNV2,
KSR1, LHFPL1, LHFPL2, LHFPL6, LHFPL7, LMBRD2, LOC100154852, LOC100154902, LOC100155752, LOC100511466, LOC100511653, LOC100515554, LOC100518616, LOC100519710, LOC100521350, LOC100524875, LOC100624085, LOC100627086, LOC100627167, LOC100739840, LOC102157639, LOC110255232, LOC110257072, LOC110258054, LOC110258087,
LOC110258123, LOC110258933, LOC110260313, LRBA, MAN1B1, MBOAT7, MGLL, MTCH1, MTCH2, MTMR3, MTMR4, MYO5A, NBEA, NCEH1, NEU4, NIPA1, NIPAL1, NIPAL2, NIPAL4, NKAIN3, NKAIN4, OR10J4, OR10R2, OR12D3, OR13G1,
OR1K1, OR4E1, OR4E2, OR6K3, OR6K6, OR6N2, ORAI1, ORAI2, ORAI3, PIANP, PKD2L1, PKD2L2, PLEKHB2, PLPP4, PNPLA8, PRF1, PRRT1B, PTCHD3, PTCHD4, RALBP1, RNF5, SACK1B, SBF2, SCARF1, SEC61B,
SERINC4, SERINC5, SGTA, SH3GL3, SLC15A4, SLC15A5, SLC2A10, SLC2A12, SLC2A8, SLC33A2, SLC35F6, SLC35G6, SLC38A10, SLC38A11, SLC38A8, SLC44A3, SLC45A1, SLC45A3, SLC47A2, SLC50A1, SLC67A2, SLC6A17, SLC8B1, SNN, SORCS2,
SPNS3, STARD10, SUCO, SYNDIG1L, TAS2R1, TAS2R10, TAS2R16, TAS2R3, TAS2R39, TAS2R4, TAS2R40, TAS2R41, TAS2R60, TAS2R7, TAS2R9, TM4SF18, TM4SF20, TM4SF4, TM4SF5, TM9SF3, TM9SF4, TMEM131, TMEM132A, TMEM132B, TMEM132C,
TMEM132D, TMEM132E, TMEM151A, TMEM151B, TMEM178B, TMEM184B, TMEM184C, TMEM245, TMEM86A, TMEM91, TOM1, TOM1L1, TOM1L2, TSPO, VPS51, VSTM2B, XKR5, XKR9, ZMYND19

Genes annotated directly: is active in, IBA (141):
ELAPOR2, FADS3, ENTPD4, TGFBRAP1, FLVCR2, MTMR10, SPNS2, NEU1, MYO5C, ST3GAL1, NBEAL2, ZNRF2, AMIGO2, G6PC2, PEAR1, STIMATE, APOL6, FADS1, EPPK1, PCSK1, ACTB, HSPA5, TMEM39B, UPK3BL2, PTGFRN,
FKBP8, AADACL4, AIDA, ACSL1, BAG1, RABIF, MTMR2, ACTBL2, DST, INPP4A, SPNS1, ACSL5, OASL, SGTB, SLC38A7, ST3GAL2, PORCN, PARP16, EVPL, SYNJ1, ARL6IP5, CYB5D2, GLTP, PPL, MTMR11,
MBOAT2, SH3GLB2, VSTM2L, PFKP, PFKM, SLC44A5, SYNJ2, BBS7, PLPP6, NEU2, ARHGDIB, TMEM68, PCSK2, UGCG, RAB10, MTMR1, MYO7A, APOLD1, PCSK6, OSBPL8, OSBPL11, OSBPL10, PARP8, CYP20A1, DHRS7B,
A0A287BA99, REELD1, NENF, ACTE1, STAMBPL1, MACF1, OAS2, ATP6V0B, SLC45A4, DGKQ, TMEM209, LPCAT3, MCOLN2, ALDH3A1, GYPC, BAG4, SLC44A2, GLTPD2, FADS6, PGRMC1, ITPRIP, AGAP2, AKAP1, OSBPL5, OAS1,
PLEKHA8, MYO5B, LOC106510284, TMEM127, TIAM2, PLPP5, PGRMC2, AMIGO1, NEU3, CLIC3, COMT, SH3GL1, BBS2, C17H20orf173, MTMR12, HID1, DLK1, ALDH3A2, ENTPD7, OCRL, G6PC3, MBOAT1, PI4KB, MTM1, VSTM2A,
SLC49A4, LOC100156062, PFKL, FADS2, PLPP7, UPK3B, ACTL8, INPP4B, LGSN, FLVCR1, PIK3C3, ARHGAP45, OSBPL9, GOLT1A, TMEM177, FGD4

Genes annotated directly: located in, IEA; ISS (27):
ALOX15 ANXA1 APP ATP1A1 CD9 CDC42 CFTR ENTPD1 FSHR INPPL1 ITGB1 KCNJ2 KCNJ5 MGST1 MLC1 NR0B1 POPDC1 PRKACA PRKACB RAMP3 RHO SCAMP1 SLC25A6 SLC2A3 SLC5A11
SNCA TGFBR1

Genes annotated directly: is active in, IEA (8):
- ABHD17A (abhydrolase domain containing 17A, depalmitoylase)
- FREY1 (Frey regulator of sperm-oocyte fusion 1)
- CXCL12 (C-X-C motif chemokine ligand 12)
- CXCL8 (C-X-C motif chemokine ligand 8)
- CXCL11 (C-X-C motif chemokine ligand 11)
- PRICKLE1 (prickle planar cell polarity protein 1)
- ATAT1 (alpha tubulin acetyltransferase 1)
- CCL2 (chemokine (C-C motif) ligand 2)

Genes annotated directly: located in, IEA | is active in, IBA (4):
CYTB, LOC100626697, PPP1R21, TMPRSS15

Genes annotated directly: located in, ISS; IEA (16):
- AKIRIN2 (akirin 2)
- DCTN2 (dynactin subunit 2)
- GRK7 (G protein-coupled receptor kinase 7)
- HPCA (hippocalcin)
- PLIN2 (perilipin 2)
- RAB1A (RAB1A, member RAS oncogene family)
- RAB1B (RAB1B, member RAS oncogene family)
- RAB27A (RAB27A, member RAS oncogene family)
- RAB5A (RAB5A, member RAS oncogene family)
- RGS16 (regulator of G protein signaling 16)
- RGS5 (regulator of G protein signaling 5)
- SAG (S-antigen visual arrestin)
- SCD (stearoyl-CoA desaturase)
- SLC44A4 (solute carrier family 44 member 4)
- VDAC2 (voltage dependent anion channel 2)
- VDAC3 (voltage dependent anion channel 3)

Genes annotated directly: located in, ISS (5):
- DEFB4A (defensin, beta 1)
- ITGB2 (integrin subunit beta 2)
- LIPE (lipase E, hormone sensitive type)
- RHOA (ras homolog family member A)
- VDAC1 (voltage dependent anion channel 1)

GO term: membrane
A lipid bilayer along with all the proteins and protein complexes embedded in it and attached to it.
Identifier: GO:0016020
Parent terms: is a cellular anatomical structure
Child terms with annotated genes: annulate lamellae (4); plasma membrane (5586); clathrin-coated pit (57); outer membrane (189); extrinsic component of membrane (111); organelle membrane (2715); phagophore assembly site membrane (17); nuclear outer membrane-endoplasmic reticulum membrane network (922); coated membrane (81); side of membrane (483); plasma membrane region (945); membrane protein complex (1066); membrane microdomain (192)
